Organism: Candida tropicalis MYA-3404
Source: Gene Ontology annotations
Aspect: biological process
Evidence codes: IEA electronic annotation

Genes annotated directly: acts upstream of or within, IEA (9):
- CDC45
- CDC46 (MCM DNA helicase complex subunit)
- CDC47
- CDC54 (MCM DNA helicase complex subunit)
- CTRG_02136 (uncharacterized protein)
- MCM2 (MCM DNA helicase complex subunit)
- MCM3 (MCM DNA helicase complex subunit)
- MCM6 (MCM DNA helicase complex subunit)
- ORC4 (origin recognition complex subunit 4)

GO term: DNA replication initiation
The process in which DNA-dependent DNA replication is started; it begins when specific sequences, known as origins of replication, are recognized and bound by the origin recognition complex, followed by DNA unwinding.
Identifier: GO:0006270
Synonyms: DNA-dependent DNA replication initiation
Parent terms: is a DNA metabolic process; part of DNA-templated DNA replication
